# CUCUUUC

Organism: Mus musculus
Source: miEAA, miRBase Seed family mature

microRNAs (2):
- mmu-miR-130b-5p
- mmu-miR-7014-3p
